Disease: myopathy
Species: Homo sapiens
Database: Alliance of Genome Resources disease annotations
Description: A muscular disease in which the muscle fibers do not function resulting in muscular weakness.
Identifier: DOID:423
Synonyms: Myopathic Condition; Myopathic Conditions; Myopathies
Parent terms: is a muscle tissue disease
Child terms with annotated genes: X-linked myopathy with excessive autophagy (1); myoglobinuria (5); myofibrillar myopathy (21); King Denborough syndrome (1); congenital myopathy (105); myopathy with extrapyramidal signs (1); neurogenic scapuloperoneal syndrome Kaeser type (1); myofascial pain syndrome (4); myositis (84); mitochondrial myopathy (61); muscular atrophy (59); polymyalgia rheumatica (5); Tubular Aggregate Myopathies (2); Reducing Body Myopathies (1); Myopathy with myalgia, increased serum creatine kinase, and with or without episodic rhabdomyolysis (2); myopathy of extraocular muscle (2); muscular dystrophy (205)
Further genes annotated only to more specific terms: 424
Evidence codes: IAGP association of genotype and phenotype; IEA electronic annotation

Associated genes (48):
- MYBPC2 (myosin binding protein C2): implicated via orthology, IEA based on mybpc2b (Dre)
- MYH4 (myosin heavy chain 4): implicated via orthology, IEA based on Mhc (Dme)
- MYH15 (myosin heavy chain 15): implicated via orthology, IEA based on Mhc (Dme)
- ACTB (actin beta): implicated via orthology, IEA based on Act88F (Dme)
- COL4A1 (collagen type IV alpha 1 chain): implicated via orthology, IEA based on Col4a1 (Dme)
- NPL (N-acetylneuraminate pyruvate lyase): implicated via orthology, IEA based on npl (Dre)
- ATP2A1 (ATPase sarcoplasmic/endoplasmic reticulum Ca2+ transporting 1): marker via orthology, IEA based on Atp2a1 (Rno)
- PFN4 (profilin family member 4): implicated via orthology, IEA based on chic (Dme)
- MYH13 (myosin heavy chain 13): implicated via orthology, IEA based on Mhc (Dme)
- PDLIM5 (PDZ and LIM domain 5): implicated via orthology, IEA based on alp-1 (Cel)
- MYH2 (myosin heavy chain 2): implicated via orthology, IEA based on Mhc (Dme)
- CLCNKA (chloride voltage-gated channel Ka): implicated via orthology, IEA based on ClC-a (Dme)
- FHL1 (four and a half LIM domains 1): implicated via orthology, IEA based on fhl1a (Dre)
- PDLIM7 (PDZ and LIM domain 7): implicated via orthology, IEA based on alp-1 (Cel)
- LMNB2 (lamin B2): implicated via orthology, IEA based on Lam (Dme), LamC (Dme)
- COL15A1 (collagen type XV alpha 1 chain): implicated via orthology, IEA based on Mp (Dme)
- ACTG1 (actin gamma 1): implicated via orthology, IEA based on Act88F (Dme)
- MEGF10 (multiple EGF like domains 10): implicated via orthology, IEA based on drpr (Dme), megf10 (Dre)
- CLCNKB (chloride voltage-gated channel Kb): implicated via orthology, IEA based on ClC-a (Dme)
- COL4A6 (collagen type IV alpha 6 chain): implicated via orthology, IEA based on Col4a1 (Dme)
- MYH7 (myosin heavy chain 7): implicated via orthology, IEA based on Mhc (Dme)
- MYOT (myotilin): implicated via orthology, IEA based on sls (Dme)
- MTM1 (myotubularin 1): implicated via orthology, IEA based on mtm (Dme)
- LDB3 (LIM domain binding 3): implicated via orthology, IEA based on alp-1 (Cel)
- MYH7B (myosin heavy chain 7B): implicated via orthology, IEA based on Mhc (Dme)
- FLNB (filamin B): implicated via orthology, IEA based on cher (Dme)
- ASNSD1 (asparagine synthetase domain containing 1): implicated via orthology, IEA based on Asnsd1 (Mmu)
- MYH3 (myosin heavy chain 3): implicated via orthology, IEA based on Mhc (Dme)
- COL4A2 (collagen type IV alpha 2 chain): implicated via orthology, IEA based on Col4a1 (Dme)
- MYH1 (myosin heavy chain 1): implicated via orthology, IEA based on Mhc (Dme)
- FLNC (filamin C): implicated via orthology, IEA based on cher (Dme)
- COL18A1 (collagen type XVIII alpha 1 chain): implicated via orthology, IEA based on Mp (Dme)
- MYH6 (myosin heavy chain 6): implicated via orthology, IEA based on Mhc (Dme)
- MYH8 (myosin heavy chain 8): implicated via orthology, IEA based on Mhc (Dme)
- LMNB1 (lamin B1): implicated via orthology, IEA based on Lam (Dme), LamC (Dme)
- FLNA (filamin A): implicated via orthology, IEA based on cher (Dme)
- HMGCR (3-hydroxy-3-methylglutaryl-CoA reductase): implicated via orthology, IEA based on Hmgcr (Dme)
- PSMC5 (proteasome 26S subunit, ATPase 5): implicated via orthology, IEA based on RPT6 (Sce)
- MTMR1 (myotubularin related protein 1): implicated via orthology, IEA based on mtm (Dme)
- MTMR2 (myotubularin related protein 2): implicated via orthology, IEA based on mtm (Dme)
- LMNA (lamin A/C): implicated via orthology, IEA based on Lam (Dme), LamC (Dme)
- PEAR1 (platelet endothelial aggregation receptor 1): implicated via orthology, IEA based on drpr (Dme)
- MEGF11 (multiple EGF like domains 11): implicated via orthology, IEA based on drpr (Dme)
- CLCN1 (chloride voltage-gated channel 1): implicated via orthology, IEA based on ClC-a (Dme)
- CLCN2 (chloride voltage-gated channel 2): implicated via orthology, IEA based on ClC-a (Dme)
- COL4A4 (collagen type IV alpha 4 chain): implicated via orthology, IEA based on Col4a1 (Dme)
- OBSCN (obscurin, cytoskeletal calmodulin and titin-interacting RhoGEF): implicated via orthology, IEA based on sls (Dme)
- DNM2 (dynamin 2): implicated via orthology, IEA based on Dnm2 (Mmu)

Associated genes: implicated, IAGP (5):
AMPD1 GOLGA2 MB NUTM2B-AS1 PNPLA2
